Benign recurrent intrahepatic cholestasis type 1
Homo sapiens, Orphanet rare diseases and associated genes

Identifier: ORPHA:99960
Parent terms: is a Benign recurrent intrahepatic cholestasis

Associated genes (1):
- ATP8B1 (ATPase phospholipid transporting 8B1): disease-causing germline mutation(s)
